Phenotype: embryo osmotic pressure sensitive early emb
Species: Caenorhabditis elegans
Database: WormBase phenotype annotations
Description: Embryos rupture when placed on a 2% agar pad and covered with a coverslip.
Identifier: WBPhenotype:0001177
Parent terms: is a egg integrity defective early emb

Genes whose perturbation gives this phenotype (28):
- perm-1 (Epimerase domain-containing protein): (RNAi) WBPaper00005599
- cyp-31A2 (CYtochrome P450 family): (RNAi) WBPaper00005599
- cta-3: (allele) WBPaper00003469
- ptr-2 (SSD domain-containing protein): (RNAi) WBPaper00005599
- gfat-2 (glutamine--fructose-6-phosphate transaminase (isomerizing)): (RNAi) WBPaper00005599
- memi-3 (MEiosis-to-MItosis transition associated): (RNAi) WBPaper00005599
- csg-6: (allele) WBPaper00003469
- chs-1 (Chitin synthase chs-1): (RNAi) WBPaper00028588
- emb-27 (Cell division cycle protein 16 homolog): (RNAi) WBPaper00005599
- cdk-1 (Cyclin-dependent kinase 1): (RNAi) WBPaper00005599
- rpt-2 (putative 26S proteasome regulatory subunit 4): (RNAi) WBPaper00005599
- puf-3 (PUM-HD domain-containing protein): (RNAi) WBPaper00005599
- emb-8 (NADPH--cytochrome P450 reductase): (allele) WBPaper00003469
- csg-3: (allele) WBPaper00003469
- cpg-1 (Chondroitin proteoglycan 1): (RNAi) WBPaper00028588
- rpn-7 (26S proteasome non-ATPase regulatory subunit 6): (RNAi) WBPaper00005599
- csg-8: (allele) WBPaper00003469
- cyk-3 (Ubiquitin carboxyl-terminal hydrolase cyk-3): (allele) WBPaper00003469
- rpt-5 (26S protease regulatory subunit 6A): (RNAi) WBPaper00005599
- cpg-2 (Chondroitin proteoglycan-2): (RNAi) WBPaper00028588
- ran-1 (GTP-binding nuclear protein ran-1): (RNAi) WBPaper00005599
- csg-1: (allele) WBPaper00003469
- ify-1 (Securin-like protein): (RNAi) WBPaper00005599
- nud-1 (Nuclear migration protein nudC): (RNAi) WBPaper00005599
- rpn-3 (26S proteasome non-ATPase regulatory subunit 3): (RNAi) WBPaper00005599
- sds-22 (Protein phosphatase 1 regulatory subunit SDS22 homolog): (RNAi) WBPaper00005599
- atad-3 (ATPase family AAA domain-containing protein 3): (RNAi) WBPaper00005599
- plk-1 (Serine/threonine-protein kinase plk-1): (RNAi) WBPaper00005599
